N-acetylglucosamine metabolism
Homo sapiens, PANTHER Pathway, Enrichment Map gene sets

Identifier: P02756

Genes (6):
AMDHD2, GFPT1, GFPT2, GNPDA1, GNPDA2, NPL
